RXRA (part 1 of 2)
Homo sapiens, Harmonizome dataset ENCODE Transcription Factor Targets

retinoid X receptor, alpha. Retinoid X receptors (RXRs) and retinoic acid receptors (RARs) are nuclear receptors that mediate the biological effects of retinoids by their involvement in retinoic acid-mediated gene activation. These receptors function as transcription factors by binding as homodimers or heterodimers to specific sequences in the promoters of target genes. The protein encoded by this gene is a member of the steroid and thyroid hormone receptor superfamily of transcriptional regulators. Alternative splicing of this gene results in multiple transcript variants. [provided by RefSeq, May 2014] (NCBI Entrez Gene Database, 6256)

Link: http://www.ncbi.nlm.nih.gov/gene/6256
Set type: transcription factor
Association: target gene-transcription factor associations by binding of transcription factor near transcription start site of gene
Measurement: transcription factor DNA-binding by ChIP-seq

Genes (4208):
A1BG, A1BG-AS1, A1CF, A2M, AAA1, AADAT, AAGAB, AAK1, AAMP, AARS2, ABAT, ABCA1, ABCA12, ABCA17P, ABCA3, ABCB10, ABCB7, ABCB8, ABCC10, ABCC2, ABCC6, ABCC6P1, ABCC6P2, ABCD1, ABCD4,
ABCF3, ABHD13, ABHD17B, ABHD2, ABHD6, ABHD8, ABI1, ACAA2, ACADM, ACADVL, ACAT2, ACBD4, ACBD5, ACE2, ACOT1, ACOT11, ACOT2, ACOX1, ACOX2, ACP4, ACSL3, ACSL5, ACSM2A, ACSM2B, ACSM3,
ACSS3, ACTB, ACTL10, ACTMAP, ACTN1, ACTN4, ACTR10, ACTR3, ACTR3BP2, ACTR3BP5, ACTR3C, ACTR6, ACY1, ACYP1, ADAM17, ADAMTS12, ADAMTS14, ADAMTSL4, ADAT2, ADCK5, ADCY10, ADD2, ADGRA1, ADGRF3, ADGRG3,
ADIPOR2, ADM, ADNP, ADORA3, ADRM1, ADSS1, AFAP1, AFF1, AFF3, AFF4, AFG3L2, AFMID, AGFG2, AGK, AGMAT, AGO1, AGPAT3, AGT, AGXT, AGXT2, AHCY, AHNAK, AHSA2P, AHSG, AIF1L,
AIFM2, AIG1, AIM2, AIMP2, AJUBA, AK3, AKAP1, AKAP11, AKAP17A, AKAP19, AKAP8, AKIRIN1, AKIRIN2, AKR1C1, AKR1C2, AKR7A2, AKT2, AKT3, ALCAM, ALDH16A1, ALDH3A2, ALDH4A1, ALDOA, ALDOC, ALG10,
ALG10B, ALG1L1P, ALKBH4, ALKBH5, ALKBH7, ALLC, ALOXE3, ALPG, ALPP, AMBP, AMD1, AMDHD2, AMFR, AMMECR1L, AMOTL2, AMPD2, AMT, AMZ2P1, ANAPC5, ANG, ANGPTL1, ANGPTL4, ANGPTL8, ANK1, ANKRD1,
ANKRD13A, ANKRD16, ANKRD18A, ANKRD18B, ANKRD20A1, ANKRD20A11P, ANKRD20A2P, ANKRD20A3P, ANKRD20A4P, ANKRD20A5P, ANKRD28, ANKRD30BL, ANKRD36, ANKRD36B, ANKRD46, ANKRD50, ANKRD54, ANKS4B, ANLN, ANO6, ANP32B, ANP32E, ANTXR2, ANXA11, ANXA2,
ANXA3, ANXA4, ANXA6, ANXA9, AOC4P, AP1B1, AP2A1, AP2M1, AP2S1, AP3S2, AP4B1, AP4M1, AP5Z1, APEH, API5, APOA1, APOA2, APOA5, APOB, APOBEC1, APOBEC3D, APOBEC3F, APOBEC3G, APOC1, APOC1P1,
APOC2, APOC3, APOE, APOF, APOL1, APOL4, APOLD1, APOM, APPL1, APRT, AQP5, AQP7P1, AQP7P3, ARAP1, ARF4, ARFGAP2, ARFGEF2, ARFRP1, ARG1, ARHGAP11A, ARHGAP11B, ARHGAP22, ARHGAP23, ARHGAP4, ARHGEF12,
ARHGEF16, ARHGEF17, ARHGEF2, ARHGEF35, ARHGEF39, ARHGEF40, ARHGEF5, ARHGEF7, ARID1A, ARID2, ARID3A, ARIH2, ARIH2OS, ARK2N, ARL14EP, ARL17A, ARL2, ARL2-SNX15, ARL6IP1, ARL6IP5, ARL8A, ARMC12, ARMH1, ARMH3, ARNT,
ARPC1B, ARPP19, ARRB1, ARSB, ARSF, ARSG, ART5, AS3MT, ASAH1, ASAP1, ASAP2, ASB2, ASB5, ASB6, ASGR1, ASH1L, ASL, ASNSD1, ASPA, ASPH, ASPSCR1, ASXL1, ATAD2B, ATAD3C, ATF7IP,
ATG16L1, ATG2A, ATL2, ATM, ATMIN, ATOSA, ATOSB, ATP11A, ATP13A2, ATP1B1, ATP1B3, ATP5MC1, ATP5MC2, ATP5MGL, ATP5MJ, ATP5PB, ATP5PF, ATP6V0B, ATP6V0CP3, ATP6V0D1, ATP6V1A, ATP8B1, ATP9B, ATR, ATXN2,
ATXN2L, ATXN3, AUP1, AURKAIP1, AURKB, AUTS2, AVL9, AXIN2, AXL, AZI2, B3GALNT2, B3GALT1, B3GALT4, B3GLCT, B3GNT2, B4GALT1, B4GALT2, B4GALT7, BABAM2, BAG2, BANF1, BANP, BAZ1B, BBC3, BCAS1,
BCAS4, BCAT2, BCCIP, BCL2, BCL2A1, BCL2L1, BCL2L12, BCL2L2, BCL2L2-PABPN1, BCL3, BCL9L, BCOR, BCORL1, BCRP2, BCRP3, BDH1, BDKRB1, BET1L, BHLHA15, BHLHE40, BIRC3, BIRC5, BKGD, BLK, BLOC1S1,
BLOC1S1-RDH5, BLTP3A, BMF, BMPR1A, BMS1P1, BMS1P4, BNC1, BNIP1, BOLA2, BOLA2B, BOLA3, BOLA3-DT, BORCS7, BORCS7-ASMT, BPHL, BPIFB2, BPTF, BRCA1, BRI3, BRIX1, BRME1, BRSK2, BRWD3, BSDC1, BSND,
BTBD19, BTRC, BUB1B, BUD31, BZW1, C10orf62, C11orf68, C11orf91, C12orf57, C16orf95, C17orf58, C17orf75, C18orf63, C19orf25, C19orf33, C19orf48P, C1GALT1, C1orf159, C1QTNF6, C1RL, C1RL-AS1, C20orf141, C20orf203, C22orf15, C22orf39,
C2orf68, C2orf76, C3, C4BPB, C4orf46, C5, C5orf22, C5orf24, C6orf120, C6orf52, C6orf89, C8A, C8B, C8G, C8orf58, C8orf76, C9orf85, CA11, CA14, CA5A, CAAP1, CAB39, CABLES1, CABLES2, CABYR,
CACFD1, CACTIN, CADPS, CALCOCO1, CALCOCO2, CALM1, CALM3, CAND1, CAP2, CAPG, CAPN2, CAPS2, CARF, CARINH, CARM1, CARMIL1, CARMN, CARS2, CASC3, CASD1, CASKIN2, CASP8, CASP8AP2, CASP9, CAST,
CASTOR2, CASTOR3P, CAT, CATIP, CAV1, CBL, CBLL1, CBX1, CBX2, CBX3, CBX5, CBY3, CC2D1A, CCAR2, CCDC107, CCDC12, CCDC121, CCDC124, CCDC144A, CCDC144BP, CCDC144CP, CCDC146, CCDC148, CCDC159, CCDC163,
CCDC174, CCDC183, CCDC27, CCDC38, CCDC43, CCDC57, CCDC59, CCDC60, CCDC63, CCDC68, CCDC71L, CCDC8, CCDC85B, CCDC92, CCL15, CCL16, CCL20, CCL3L1, CCL3L3, CCL5, CCN1, CCN2, CCNC, CCND3, CCNDBP1,
CCNG1, CCNI, CCNJ, CCNL1, CCNL2, CCNT2, CCPG1, CCSER2, CCT3, CCT4, CCZ1, CCZ1B, CD274, CD44, CD5, CD63, CD68, CD7, CD99P1, CDC14A, CDC25B, CDC27, CDC34, CDC37L1, CDC42EP1,
CDC42EP3, CDC42EP4, CDC73, CDCA3, CDCA4, CDCA7L, CDH24, CDHR5, CDIPT, CDK10, CDK11A, CDK11B, CDK12, CDK17, CDK2AP2, CDK5RAP1, CDK6, CDKN2AIP, CDKN2D, CDRT15P3, CDS2, CDX1, CEBPA, CEBPB, CELA3A,
CELF1, CEMP1, CENPB, CENPT, CENPU, CEP120, CEP131, CEP135, CEP164, CEP41, CEP57, CEP70, CEP95, CEPT1, CERS4, CES1, CES1P1, CFAP206, CFAP263, CFAP410, CFAP418, CFAP68, CFAP97, CFL1, CFL2,
CFLAR, CHAF1A, CHCHD1, CHCHD10, CHCHD5, CHD1L, CHGA, CHI3L2, CHID1, CHKA, CHMP2A, CHMP6, CHMP7, CHP1, CHPT1, CHRFAM7A, CHRNA4, CHST11, CHST15, CHST3, CHTOP, CIAO1, CIAO3, CIB1, CIBAR1,
CIBAR1-DT, CIDEC, CIDECP1, CILK1, CIPC, CISH, CITED2, CKMT1A, CKMT1B, CKS1B, CLCC1, CLCF1, CLCN2, CLCN6, CLCN7, CLDN12, CLDN6, CLDN7, CLDND1, CLEC18A, CLEC18B, CLEC18C, CLEC2D, CLEC4G, CLMB,
CLN3, CLN8, CLPP, CLPTM1L, CLPX, CLSTN1, CLSTN2, CLTC, CLUH, CLUL1, CLYBL, CNBP, CNIH1, CNKSR1, CNN2, CNN3, CNNM2, CNOT2, CNOT6, CNOT9, CNP, CNPY3, CNPY4, CNTN4, CNTNAP3,
CNTNAP3B, COASY, COG4, COIL, COL14A1, COL16A1, COL18A1, COL18A1-AS1, COL1A1, COL27A1, COL6A5, COL9A2, COL9A3, COLEC12, COMMD2, COMMD4, COMMD5, COMMD9, COMTD1, COPS2, COPS4, COPS5, COPS7B, COQ10A, COQ5,
COQ6, COQ8B, CORO6, CORO7, CORO7-PAM16, COTL1, COX16, COX20, COX5A, COXFA4, CPA4, CPB2, CPEB2, CPEB4, CPLX1, CPLX2, CPNE8, CPSF1, CPSF4L, CPT1A, CPT2, CRABP2, CRCP, CREB1, CREB3,
CREB3L3, CREBL2, CREBRF, CREM, CRH, CRK, CRKL, CRLS1, CROCC, CROCCP3, CRYGC, CRYL1, CRYZ, CS, CSAD, CSK, CSKMT, CSNK1A1, CSNK1D, CSNK2A2, CSNK2A3, CSPP1, CSRNP1, CSRP3, CST5,
CT45A1, CT45A2, CT45A3, CT45A5, CT62, CTAGE4, CTAGE6, CTAGE7P, CTAGE9, CTBP1, CTBP1-DT, CTBS, CTCF, CTDP1, CTDSP1, CTDSP2, CTF1, CTHRC1, CTNNA1, CTNNB1, CTNS, CTSA, CTSZ, CUL1, CUL4A,
CUZD1, CX3CL1, CXADR, CXCL17, CXCL8, CXXC1, CXXC4, CXXC5, CYB561D1, CYB5A, CYB5R4, CYBA, CYBC1, CYC1, CYP17A1, CYP1A1, CYP1B1, CYP20A1, CYP26A1, CYP27A1, CYP2C18, CYP2D6, CYP2D7, CYP3A43, CYP4F11,
CYP4F12, CYP4F3, CYP4F30P, CYP4V2, CYP7A1, CYREN, CYRIB, CYTH1, CYTOR, DAB2, DACT3, DAGLA, DAGLB, DALRD3, DANCR, DAP3, DARS1, DBI, DCAF1, DCAF10, DCAF11, DCAF16, DCAF17, DCK, DCLRE1B,
DCP1A, DCP1B, DCPH1, DCTD, DCTPP1, DCUN1D2, DCXR, DDA1, DDAH1, DDAH2, DDB2, DDC, DDI2, DDIT3, DDIT4, DDR2, DDX1, DDX11L1, DDX11L10, DDX11L2, DDX11L9, DDX12P, DDX18, DDX20, DDX28,
DDX39A, DDX5, DDX51, DDX59, DDX6, DEF6, DENND3, DENND4A, DENND4B, DENND6A, DENND6B, DENR, DEPP1, DET1, DGKI, DHCR24, DHCR7, DHDDS, DHRS1, DHRS13, DHRS2, DHRS3, DHRS4L2, DHTKD1, DHX32,
DHX33, DHX34, DHX8, DIAPH1, DICER1, DICER1-AS1, DIDO1, DIPK1A, DIS3L2, DISC1, DIXDC1, DKK1, DLAT, DLG4, DLST, DMPK, DMRT1, DMRTA1, DNA2, DNAAF10, DNAAF19, DNAAF2, DNAH7, DNAJA1, DNAJA3,
DNAJB1, DNAJB3P, DNAJB4, DNAJB5, DNAJC11, DNAJC14, DNAJC2, DNAJC22, DNAJC7, DNAJC9, DNAJC9-AS1, DNASE1, DNLZ, DNM1P41, DNM1P46, DNM3OS, DNMT3A, DOC2GP, DOCK7, DOHH, DOLK, DONSON, DOP1A, DOT1L, DPF1,
DPH1, DPH7, DPP7, DPP8, DPP9, DPY19L1P1, DPY19L2P3, DPY19L4, DPYSL2, DRAM1, DRAM2, DRAP1, DRC10, DRC2, DRC3, DROSHA, DSC2, DSP, DSTN, DSTYK, DTD1, DTWD1, DTX2, DTX4, DUS1L,
DUS2, DUSP1, DUSP11, DUSP15, DUSP16, DUSP2, DUSP22, DUSP23, DUSP5P1, DUSP6, DUSP9, DUX4, DUX4L2, DUX4L3, DUX4L4, DUX4L5, DUX4L6, DUX4L7, DUX4L8, DVL2, DYNC1LI2, DYNC2I1, DYNLT2B, DYNLT4, DYRK1A,
E2F1, E2F3, EAF1, EAPP, EARS2, EBF4, ECH1, ECHDC2, EDA, EDC4, EDEM1, EDF1, EEF1A1, EEF1AKMT2, EEF1B2, EEF2, EEF2KMT, EEFSEC, EEPD1, EFCAB14, EFEMP2, EFL1, EFNA1, EFTUD2, EGLN2,
EGR1, EGR2, EHBP1L1, EHD1, EID2B, EIF1, EIF1AD, EIF1B, EIF2AK1, EIF2B4, EIF2D, EIF2S3, EIF3A, EIF3C, EIF3CL, EIF3F, EIF3G, EIF3I, EIF4A2, EIF4E, EIF4E2, EIF4EBP2, EIF6, EIPR1, ELAVL3,
ELF3, ELK3, ELK4, ELL, ELL3, ELMOD3, ELOA3BP, ELOA3P, ELOB, ELOVL2, ELOVL5, ELOVL6, EMBP1, EMC3, EMG1, EML2, EML3, EMP1, ENC1, ENGASE, ENO1, ENO1-AS1, ENO3, ENOPH1, ENOSF1,
ENPP7, ENTPD8, EP400, EP400P1, EPAS1, EPB41L2, EPB41L4A-AS1, EPC1, EPCAM, EPCIP-AS1, EPHX2, EPHX3, EPM2A, EPO, EPS15, EPS8L2, ERBB3, ERCC1, ERF, ERRFI1, ERVK13-1, ESRP1, ESRP2, ESRRA, ETFA,
ETFB, ETFDH, ETV1, ETV4, EXD1, EXD3, EXOC2, EXOC3L4, EXOSC4, EXOSC6, EZH2, F13B, F2, F2RL1, F5, F7, FAAP20, FABP1, FABP5P3, FADS3, FAF1, FAHD1, FAHD2A, FAM111A, FAM111B,
FAM117B, FAM133B, FAM138A, FAM138B, FAM138C, FAM138D, FAM138E, FAM138F, FAM156B, FAM161B, FAM167A, FAM168A, FAM169A, FAM177B, FAM182B, FAM184A, FAM185A, FAM197Y2, FAM201A, FAM225A, FAM225B, FAM227B, FAM24A, FAM27B, FAM27C,
FAM3C, FAM47E-STBD1, FAM53C, FAM66A, FAM66B, FAM66C, FAM66D, FAM66E, FAM76B, FAM86B1, FAM86B2, FAM86C1P, FAM86C2P, FAM86DP, FAM86EP, FAM86FP, FAM86HP, FAM90A1, FAM90A25P, FAM99A, FANCD2, FAP, FARP2, FASN, FASTK,
FASTKD1, FASTKD5, FBF1, FBH1, FBLN1, FBN1, FBN2, FBXL20, FBXO11, FBXO17, FBXO22, FBXO28, FBXO36, FBXO40, FBXO5, FBXO6, FBXW10, FBXW10B, FBXW2, FBXW5, FBXW7, FCGR2B, FCGR2C, FCGRT, FCHO2,
FCHSD2, FCRLB, FDXACB1, FER, FES, FFAR1, FGA, FGD3, FGF19, FGF7P3, FGF7P6, FGG, FGGY, FGL1, FHIT, FHOD1, FIBP, FILIP1L, FIRRM, FKBP11, FKBP14, FKBP2, FLJ13224, FLJ36000, FLJ42351,
FLJ42627, FLNC, FLOT2, FLT3LG, FLYWCH2, FMC1, FMNL3, FN1, FNBP4, FNDC3A, FNDC3B, FNDC5, FNDC8, FNTA, FOSL1, FOSL2, FOXA1, FOXA2, FOXD1, FOXD4L1, FOXD4L3, FOXD4L4, FOXD4L5, FOXD4L6, FOXJ3,
FOXK1, FOXN2, FOXN4, FOXP1, FOXRED2, FRA10AC1, FRG1, FRG1BP, FRS3, FSCN1, FSTL3, FTCD, FTL, FUOM, FURIN, FUT5, FUT6, FXR1, FXYD1, FYB2, FZD2, FZD5, G0S2, G6PC1, G6PC3,
GABARAPL1, GABPA, GABPB2, GABRB2, GADD45A, GADD45B, GAL3ST2, GALK2, GALNT15, GALT, GANAB, GAPDH, GAREM2, GARS1, GAS2L1, GAS5, GATAD2B, GATD3, GBA1, GBE1, GCAT, GCC2, GCLM, GCN1, GDF15,
GDF9, GDPD4, GDPD5, GDPGP1, GEMIN8P4, GET4, GFAP, GFER, GFM1, GGA1, GGA2, GGA3, GGACT, GGCX, GGH, GGT3P, GGT5, GGTLC2, GID8, GIGYF2, GIMAP5, GIN1, GINS3, GIPC2, GJB2,
GK, GLB1L, GLCCI1, GLI1, GLI3, GLI4, GLIPR1L2, GLIS2, GLT8D1, GLTPD2, GLYATL1, GMEB2, GMPPA, GNAI1, GNB1L, GNB2, GNG3, GNG5, GNPTG, GOLGA1, GOLGA6A, GOLGA6B, GOLGA6C, GOLGA6D, GORASP2,
GOT1, GPATCH8, GPBP1, GPC1, GPC3, GPCPD1, GPD1, GPN1, GPR107, GPR108, GPR158, GPR160, GPR39, GPR6, GPR87, GPRC5A, GPRC5C, GPSM2, GPT, GPT2, GPX4, GRAMD1C, GRB7, GREB1, GRHPR,
GRIN3A, GRK4, GRK5, GRK6, GRN, GRPEL1, GRWD1, GSDMD, GSE1, GSK3B, GSPT1, GSTA1, GSTA2, GSTA4, GSTA5, GSTA7P, GSTCD, GSTO1, GSTP1, GSTZ1, GTF2H2, GTF2H2B, GTF2H2C, GTF2H2C_2, GTF2I,
GTF2IP1, GTF2IRD2, GTF2IRD2B, GTF3C2, GTF3C3, GTPBP1, GTPBP4, GUCD1, GUK1, GULP1, GUSB, GUSBP1, GUSBP15, GUSBP2, GUSBP3, GUSBP4, GUSBP9, H1-0, H1-10, H1-10-AS1, H1-2, H1-3, H1-4, H1-5, H2AC11,
H2AC12, H2AC13, H2AC14, H2AC16, H2AC17, H2AC18, H2AC19, H2AC20, H2AC21, H2AC4, H2AC6, H2AC7, H2AC8, H2BC10, H2BC11, H2BC12, H2BC13, H2BC14, H2BC17, H2BC18, H2BC20P, H2BC21, H2BC3, H2BC4, H2BC5,
H2BC7, H2BC8, H2BC9, H2BP1, H3-3A, H3-3B, H3-4, H3C1, H3C10, H3C11, H3C12, H3C13, H3C14, H3C15, H3C2, H3C3, H3C4, H3C7, H3C8, H3P6, H4C1, H4C11, H4C12, H4C13, H4C14,
H4C15, H4C16, H4C2, H4C3, H4C4, H4C5, H4C8, H4C9, H6PD, HAAO, HADH, HADHA, HADHB, HAGH, HAL, HAS2, HASPIN, HAT1, HAUS8, HBP1, HCFC1R1, HCG11, HCG25, HDAC3, HDIP1,
HDLBP, HEATR5A, HEBP2, HECTD4, HELQ, HELZ, HERC1, HERC2, HERC2P2, HERC2P3, HERC5, HERC6, HES1, HES4, HEXA, HEXA-AS1, HEXD, HEXIM1, HGC6.3, HGFAC, HHAT, HIBADH, HIC1, HIC2, HIGD1A,
HIGD2A, HILPDA, HINT1, HINT2, HINT3, HIP1, HIP1R, HIVEP1, HIVEP2, HJV, HMBOX1, HMGA1, HMGA2, HMGB2, HMGCS2, HMGN2, HMGN4, HMOX1, HMOX2, HMX3, HNF1A, HNMT, HNRNPA0, HNRNPA1, HNRNPA1L2,
HNRNPA1P10, HNRNPA2B1, HNRNPAB, HNRNPD, HNRNPDL, HNRNPH3, HNRNPUL1, HOMER1, HOOK2, HORMAD2, HOXC10, HP, HPCA, HPCAL1, HPD, HPN, HPR, HRCT1, HRG, HRH1, HS1BP3, HSBP1L1, HSD11B1L, HSD17B14, HSD17B2,
HSD17B4, HSD17B7, HSD17B7P2, HSD3B7, HSDL2, HSF4, HSP90AB1, HSPA8, HSPB6, HSPD1, HSPE1, HSPE1-MOB4, HTR1B, HTRA2, HUS1, HYAL2, HYKK, IBTK, ID1, ID3, IDH1, IDH3B, IDUA, IER2, IER3,
IFIT3, IFITM2, IFNGR1, IFNGR2, IFNLR1, IFRD1, IFT20, IFT22, IFT38, IFT46, IGF2BP3, IGF2R, IGFALS, IGFBP1, IGFBP6, IGFLR1, IGFN1, IGSF1, IGSF23, IKBKG, IKZF3, IL10RA, IL13RA1, IL17B, IL17D,
IL17F, IL17RE, IL1R1, IL24, IL27, IL2RB, IL3RA, IL6ST, IL7R, ILF2, IMPA1, INAVA, INHA, INHBE, INKA2, INO80B, INO80B-WBP1, INO80C, INPP5D, INSIG1, INSR, INTS1, INTS10, INTS12, INTS14,
INTS15, INTS3, INTS4P2, INTS9, IP6K3, IPO13, IPO4, IPPK, IQCE, IQCH, IQGAP2, IQSEC3, IRF2, IRF2BP2, IRF2BPL, IRF3, IRF5, IRF7, IRF9, IRGQ, IRS1, ISCA1, ISG20, ISLR2, ISM2,
ISOC1, ISOC2, IST1, ISYNA1, ITFG2, ITGA2, ITGAE, ITGB1, ITIH2, ITIH3, ITPKC, IZUMO4, JADE1, JADE2, JAK3, JARID2, JKAMP, JMJD4, JMJD6, JMJD8, JMY, JOSD2, JPT2, JPX, JUN,
JUND, JUP, KANK2, KANSL3, KAT5, KAT6A, KAT6B, KATNBL1, KBTBD4, KBTBD7, KCNAB2, KCNB1, KCND3, KCNF1, KCNG3, KCNH1, KCNJ4, KCNQ1OT1, KCNQ4, KCTD11, KCTD18, KCTD19, KCTD5, KDM3A, KDM3B,
KDM7A, KEAP1, KGD4, KHK, KIAA0232, KIAA1586, KIAA2013, KIF21A, KIF21B, KIF27, KIF2A, KLC2, KLF10, KLF11, KLF12, KLF13, KLF16, KLF6, KLHDC4, KLHL12, KLHL24, KLHL36, KLHL5, KLK4, KLLN,
KLRC2, KLRC3, KMT2C, KMT2D, KMT2E, KMT5A, KNG1, KNL1, KPNA3, KPNA7, KPNB1, KRABD4, KRAS, KRR1, KRT18, KRT8, KRT80, KRTAP10-4, KRTAP10-6, KRTAP21-3, KRTAP3-1, KRTAP5-7, KSR2, KYNU, L1TD1,
L3HYPDH, LACTB2, LAD1, LAMB2, LAMC1, LAMP1, LAMP5, LAMTOR2, LAPTM4B, LARGE2, LARP1, LARP1B, LARP7, LASP1, LAT2, LBX2, LCAT, LCK, LCMT1, LCN15, LCOR, LCP1, LDLR, LDLRAD1, LEAP2,
LEFTY1, LETM1, LETMD1, LFNG, LGALS1, LGI4, LGR5, LIF, LIG1, LIG3, LIG4, LIME1, LIMK2, LIMS3-LOC440895, LIN28A, LIN28B, LIN54, LIN7B, LINC00028, LINC00112, LINC00115, LINC00160, LINC00161, LINC00222, LINC00229,
LINC00240, LINC00273, LINC00313, LINC00324, LINC00460, LINC00466, LINC00479, LINC00486, LINC00574, LINC00862, LINC01011, LINC01465, LINC01547, LINC01621, LINC01963, LINC02249, LINC02817, LINC02875, LINC02897, LINC03042, LINC03124, LINGO1, LIPC, LLGL1, LMAN1,
LMBRD1, LMBRD2, LMF2, LMNA, LMNB1, LMNB2, LMNTD2, LMO7, LMTK1, LNPEP, LOC100093631, LOC100126784, LOC100128176, LOC100128361, LOC100129046, LOC100129518, LOC100130417, LOC100131496, LOC100131655, LOC100131691, LOC100132352, LOC100132356, LOC100132741, LOC100133091, LOC100133920,
LOC100134868, LOC100190986, LOC100286922, LOC100287036, LOC100288069, LOC100288748, LOC100288778, LOC100288842, LOC100288974, LOC100289361, LOC100289561, LOC100499194, LOC100505478, LOC100505622, LOC100505782, LOC100505795, LOC100506178, LOC100506585, LOC100506713, LOC100506746, LOC100506990, LOC100507501, LOC100507557, LOC100507600, LOC100630918,
LOC100630923, LOC100652770, LOC143666, LOC145837, LOC148413, LOC150776, LOC152225, LOC154761, LOC157273, LOC220729, LOC283731, LOC283922, LOC285074, LOC285847, LOC286190, LOC286238, LOC286359, LOC339807, LOC344967, LOC388242, LOC389765, LOC389906, LOC399715, LOC400548, LOC400927,
LOC401052, LOC401463, LOC439994, LOC440028, LOC440434, LOC440910, LOC606724, LOC613037, LOC613038, LOC63930, LOC642236, LOC642361, LOC642846, LOC642929, LOC643339, LOC643770, LOC644172, LOC645166, LOC645513, LOC646762, LOC647323, LOC652276, LOC654342, LOC728554, LOC728613,
LOC728743, LOC729603, LOC729970, LOC730668, LONP2, LONRF1, LONRF3, LOXL4, LPAL2, LPAR2, LPCAT1, LPCAT3, LPIN2, LPIN3, LPP, LPP-AS2, LRG1, LRIG3, LRP1, LRP2BP, LRP5, LRRC1, LRRC34, LRRC36, LRRC37A3,
LRRC41, LRRC47, LRRC59, LRRC61, LRRFIP2, LRRK1, LRSAM1, LRTM3, LRWD1, LSM11, LSM14B, LSM5, LSMEM1, LSP1, LTBP3, LUC7L, LUC7L2, LY6K, LYPD1, LYSMD1, LYST, LYZ, LZTS2, M6PR, MACF1,
MACROH2A1, MADCAM1, MAF, MAF1, MAFK, MAGED4, MAGED4B, MAGI2, MAGI2-AS3, MAL2, MALAT1, MAML2, MAMSTR, MAN1A1, MAOB, MAP1LC3B2, MAP2K7, MAP3K12, MAP4, MAPK13, MAPK1IP1L, MAPK8IP3, MAPKAPK3, MAPKBP1, MARCHF3,
MARCHF4, MARCHF6, MARCHF7, MARCHF8, MARCKS, MARF1, MARS1, MASP2, MAT1A, MAT2A, MATCAP2, MAZ, MBD2, MBD3L2, MBD3L3, MBD3L4, MBD3L5, MBD6, MBL2, MBNL2, MBNL3, MBTD1, MC1R, MC5R, MCAT,
MCEE, MCL1, MCM2, MCM3, MCM4, MCM7, MCM8, MCOLN1, MCRIP1, MDC1, MDH2, MDK, MDM2, MDM4, MED1, MED15, MED16, MED18, MED23, MED29, MED4, MED9, MEF2B, MEGF8, MEIG1,
MEIOB, MELK, MELTF, MEPCE, MESTIT1, MET, METAP1, METRN, METTL18, METTL21A, METTL23, METTL25, METTL26, METTL5, METTL6, METTL8, MEX3A, MFAP4, MFSD11, MGAT1, MGAT5B, MGC72080, MGME1, MGRN1, MGST2,
MICAL2, MICALL2, MICOS10, MICOS10-NBL1, MICOS13, MIDN, MIEN1, MIGA1, MIMS1, MINDY1, MINDY2, MINDY4, MIOS, MIPEP, MIR107, MIR1180, MIR1224, MIR1227, MIR1244-1, MIR1245A, MIR1245B, MIR1260B, MIR1288, MIR1292, MIR1293,
MIR1306, MIR130A, MIR135B, MIR141, MIR142, MIR1470, MIR149, MIR153-1, MIR1538, MIR155, MIR17, MIR17HG, MIR181A2HG, MIR181B2, MIR181C, MIR181D, MIR18A, MIR191, MIR1914, MIR1915, MIR1915HG, MIR193A, MIR1973, MIR199A1, MIR199A2,
MIR19A, MIR200C, MIR20A, MIR21, MIR22, MIR22HG, MIR2392, MIR23A, MIR23AHG, MIR24-2, MIR26B, MIR27A, MIR30A, MIR30C1, MIR3143, MIR3148, MIR3167, MIR3175, MIR3178, MIR3179-1, MIR3179-2, MIR3179-3, MIR3180-1, MIR3180-2, MIR3180-3
